Proteins with Altered Expression in Aging
Homo sapiens, Enrichr library Elsevier Pathway Collection

Set type: genes taking part in a curated pathway
Resource: http://www.transgene.ru/disease-pathways/

Genes (22):
LMNB1, SPRED1, ATG7, TNF, BECN1, HRAS, PTEN, SPRY2, MTOR, INS, WNT3A, MTHFR, IGF1, GLB1, TERT, ATM, COL1A2, SIRT1, H2AX, NF1, ELN, COL1A1
